Disease: spermatogenic failure 93
Species: Homo sapiens
Database: Rat Genome Database disease ontology annotations
Description: A spermatogenic failure characterized by nonosbtructive azoospermia or multiple morphologic abnormalities of the sperm flagella and markedly reduced progressive sperm motility that has material basis in homozygous mutation in the STK33 gene on chromosome 11p15.4.
Identifier: DOID:0070592
Synonyms: SPGF93
Parent terms: is a autosomal recessive disease; is a spermatogenic failure
Evidence codes: IAGP association of genotype and phenotype

Genes annotated directly (1):
- STK33 (serine/threonine kinase 33): IAGP from ClinVar; IAGP from OMIM
